# gga-miR-6579-5p

Organism: Gallus gallus
Source: miRDB v6.0
Method: targets predicted by MirTarget, scored from 50 to 100; a score above 80 is most likely real

Predicted targets, score 80 to 90 (1):
HCFC2
